# MYPOP (Myb related transcription factor, partner of profilin)

Organism: Homo sapiens
Source: ChEA3, GTEx co-expression library
Content: the 300 genes whose expression follows the factor's most closely across GTEx samples

Co-expressed genes (300):
GSK3A, PPP1R3F, DGKZ, NEURL1, UBE2M, TUSC2, SNAI3-AS1, RNF208, MAP3K10, IQSEC2, LAGE3, DBNDD1, KCNAB2, SNPH, RUNDC3A, PACSIN1, CAMTA2, PELI3, KCNH3, RNF157, CDK5, PDXP, FBXO41, FDX2, ABHD8,
UBE2QL1, RAB3A, DPF1, PDZD4, R3HDM1, SYN1, HSD11B1L, BRSK1, GDAP1L1, STX1A, JPH3, LINC01963, SEPTIN5, SNRNP25, MAPT, TFPT, MAPRE3, PIN1, GNG3, ZNF771, DLG4, C2CD2L, CLEC2L, AMIGO1, CAMK2A,
NGRN, RPH3A, FAM217B, SULT4A1, PANX2, MGAT5B, PRKAR1B, KIF3C, WSB2, LRRC4, SYT3, CABP1, SVOP, CDK5R1, CASKIN1, FBXL15, RBFOX1, LINGO1, LIN7B, LRFN2, OLFM1, CA11, CEND1, PRRT3, ADGRB2,
DAGLA, TAGLN3, MAP1A, SEPTIN3, ZER1, RIMKLA, SNCB, ATCAY, STK32C, RAB6B, CACNG3, TTC7B, FSD1, FAM171A2, BABAM1, NKIRAS1, DMTN, STOML1, CHRNB2, MON1A, SCAMP5, BMERB1, GRIN1, AGAP2, HECW1,
ACOT8, BTBD2, DLGAP3, CAMKK1, COL26A1, GABBR2, PGBD5, MIR124-2HG, LYSMD2, MAP2K4, KIAA1549L, NAGPA, C1orf216, KCNJ4, MLLT11, AAK1, TTBK1, EIF4E1B, UNC5A, ATP6V0A1, IQSEC1, TNK2, TTC9B, TMEM132D, ATXN7L3,
RNF187, DDN, JPH4, LIMK1, NF2, GPRIN1, SLC17A7, NUDCD3, SS18, NABP2, TMEM160, PLEKHM2, CACNG7, RIMS3, NYAP1, CDIP1, KIF5A, C11orf87, STAU2, SYP, AGAP3, NRGN, STUB1, PHF24, NT5M,
CALM3, EEF1A2, TERF2, DLGAP1, FXYD7, TMEM59L, CDK5R2, STMN3, HPCAL4, DENND1A, FIZ1, CIDECP1, FRMPD4, SLC6A17, KCNK4, PAK1, FAM120A2P, BTBD9, FAM163B, FBLL1, ACTL6B, FAIM2, ITPKA, REEP2, ADCY1,
CCK, DEAF1, KCNN1, DNM1, MAPK8IP2, CPLX1, VAMP2, SYN2, CELF4, LMTK3, CCM2, TMEM240, APBA2, CYFIP2, KIF1A, SBK1, SNN, SHANK1, NANOS3, PFN2, PPP1R9B, BRINP1, NCS1, SEMA6B, PRRT1,
KIF1B, RITA1, ADGRA1, METTL26, TBKBP1, NPM2, NSF, PCMT1, TPRG1L, SCN1B, AP4S1, SCN3B, SCN2B, UROS, ATP6V0C, RASGEF1A, CCDC106, ACTR3B, BSN, ELFN2, CHN1, MPPED1, ABHD14A, C2orf80, WBP2,
KLHL22, GAP43, GRIN2A, KCNQ2, SERGEF, MOAP1, SNX32, UNC13A, KLC2, GPR162, RIMS4, RGS7, MLST8, KCNIP4, CCDC184, CELF5, CALM1, KCNC4, TMEM121B, CAMK2N1, PNMA8B, MYT1L, USE1, KCNV1, KIAA0319,
FBXL18, RPS6KL1, APOO, ARHGDIG, PPP3R1, BTRC, FAM81A, IDS, AMPH, RELL2, TSPYL1, PTPRD-DT, ANKRD34C-AS1, SPATA2, DLGAP2, DNAJC5, RTN2, SYT13, SV2A, ZDHHC22, KYAT1, TOLLIP, CDK16, BHLHA9, SNTG1,
B4GALNT1, OLFM3, SLC4A10, ADD2, KCNC2, BCL7A, MAST3, WDR7, ERC2, CREG2, CGREF1, ZNF576, TAFA1, LRRC4B, CSMD1, RNF175, TMEM81, OTUB1, CLCN4, LINC02217, APBA1, NOS1AP, YWHAG, SERP2, MAPK9
